Gene list: ZNF782 human tf ARCHS4 coexpression
Species: Homo sapiens
Database: Enrichr library ARCHS4 TFs Coexp
Set type: genes whose expression correlates most with the named gene across public RNA-seq samples
Resource: http://amp.pharm.mssm.edu/archs4

Genes (299):
FAM199X, PRR22, DDX3X, MPHOSPH9, TGFBR2, GOLGA6L4, ATP1B3P1, PPP5D1P, SPDYA, RHEX, UBE3C, CNST, SETMAR, ZNF91, CTC-260E6.2, RP11-1023L17.1, RFC5, LRRC37B, SNRPCP3, NPW, ZFC3H1, UBE3A, ZNF572, GABPA, PRR5L,
POM121L7P, TRAPPC13, KIF28P, DDX17, TMEM143, NUFIP2, ALMS1, KIFBP, SCCPDH, UPRT, GMPS, RTP4, OGA, AC011841.1, SSX2IP, AC006014.8, ZNF438, F8A3, RP11-83M16.4, RALGAPA2, ZNF430, PGAM1P7, MZF1, HTR2B, RP11-307O1.1,
FAN1, PM20D2, LRRC58, RP11-705C15.2, SIRPB2, PEX1, SERP1, DYNLT5, LIN9, TMEM218, RFX8, RPSAP41, DNAJC25, HMBOX1, HMGB1P26, KIF18A, POGK, LOC440461, EXOC6, HERC4, ZNF85, ZNF26, PIBF1, ZNF800, SCAF8,
ZBTB8OSP2, SSBP2, ZNF90, SLC25A24, TYW2, HHEX, PTAR1, CDRT15P1, ZNF470, ST3GAL6, CHN2, GOLGA8G, ZDHHC23, AC138969.4, ZFP62, SELENOI, KCNQ5, DGKE, FAR1, TMEM237, ANKRD10, RBL1, FTCDNL1, GTF2H2C_2, VPS33B,
DLEU1, STAMBPL1, SOCS4, RELCH, TET2, ZNF804A, CHD9, ZBTB1, ZNF618, USP25, ZNF573, BMX, MINDY3, SLC25A19, IGLL3P, LUC7L3, AC104978.1, ZMYM6, CLK4, RNFT1, RBMX, RRN3P1, C5orf24, ZBED8L, SMARCE1P3,
MAP3K5, TYW1, ZNF207, TESMIN, SMIM15, SLC22A15, ZNF45, UHRF2, PNISR, KRT18P41, RPS4XP5, RBM28, DSCC1, CHD5, RP11-567O18.1, TAOK1, MAGOH2P, LTK, GOLGA8N, DERL3, CCDC180, RPS2P32, SERGEF, RBBP4P2, AC011043.2,
GS1-114I9.3, SAMD14, ZNF563, HNRNPDL, TNFSF12, TMEM65, NOXRED1, FGFR1OP2, KLHDC1, FAM120C, RP11-1277A3.2, SLC25A43, CAPN11, RHBDD3, CLK1, RP11-152F13.13, KLHL11, RP1-181J22.1, SENP6, MINDY2, NUP50, FBXO11, MCM9, ZNF610, C10orf88,
SF3B1, NOXO1, CAPNS2, ABI2, KMT2C, ZFTA, ZNF808, ATP8B4, MCRIP2P1, ZC3HAV1, USP41P, CPSF7, BRAF, ITGA4, VIL1, TMUB2, ABHD17B, PPIP5K2, S100PBP, NTS, ZNF790, ERV3-1, ZNF354C, TESK2, ZBTB24,
RP5-1063M23.3, C21orf91, TEKT3, JMY, PPWD1, ACTL10, MIOS, SNX27, VPS13C, UBXN2B, ZNF675, ZCCHC10, SLC25A29, HSPA4, ARSK, THAP9, DPY19L2P2, ADPRM, GJC3, P2RY1, PFN1P8, CEP152, RCOR3, TIGD7, CTPS2,
HMGB1, ORMDL1, RP11-548K12.1, ZNF311, ZNF134, COL24A1, BHLHE22, MTND2P40, MSH2, FAM124B, RP13-608F4.5, ZNF337, ATR, POMT1, AC009237.8, CAPS2, NAPEPLD, GOLGB1, METTL25, ZNF548, EFCAB8, C5orf34, SRSF2, TMEM187, RASA2,
RP11-1415C14.3, NFE2L3, CD46, EDRF1, FAM111A, SCGB2B2, HAUS3, HENMT1, MCMBP, CHRNA5, RNF19B, ANKRD50, AKR7A3, CDK6, EEA1, SLC47A2, AC107982.4, ZNF681, MED26, CREB1, TOPORS, SNX15, PRELID2, PIGH, DPY19L2,
ANTXR2, COG5, AHCYL2, RDH8, RP11-535M15.2, RNF169, ZNF542P, FLT3, ZNF419, C17orf75, PLEKHM3, ENPP4, RAB40A, PFN1P4, GUF1, ASCL2, AC006116.27, PHF10, MTCO1P28, EPC1, ZKSCAN4, ASMTL, RABGAP1, USP32P1
